Set: balkan
Species: Homo sapiens
Database: Harmonizome dataset GeneRIF Biological Term Annotations
Set type: biological term
Association: gene-biological term associations from literature-supported statements describing functions of genes
Measurement: association by literature curation

Genes (9):
AMBP TGFB1 B2M ABCB1 CDH1 KCNK5 HSPG2 TP53 CELA1
